# syndromic X-linked intellectual disability Hedera type

Organism: Caenorhabditis elegans
Source: Alliance of Genome Resources disease annotations
Evidence codes: IEA electronic annotation

A syndromic X-linked intellectual disability characterized by mild to moderate mental retardation and epilepsy that has material basis in mutation in the ATP6AP2 gene on chromosome Xp11.

Associated genes (2):
- vha-20 (Renin receptor-like C-terminal transmembrane spanning segment domain-containing protein): implicated via orthology, IEA based on ATP6AP2 (Hsa)
- T14B4.3 (VWFA domain-containing protein): implicated via orthology, IEA based on ATP6AP2 (Hsa)

Identifier: DOID:0060806
Synonyms: MRXE; MRXSH; syndromic X-linked intellectual developmental disorder, Hedera type; syndromic X-linked mental retardation, Hedera type; X-linked mental retardation with epilepsy
Parent terms: is a syndromic X-linked intellectual disability; is a epilepsy
